# Alveolar rhabdomyosarcoma ORPHA:99756

Organism: Homo sapiens
Source: Enrichr library Orphanet Augmented 2021
Set type: genes associated with a disease
Resource: http://www.orphadata.org/

Genes (103):
FREM2, PRKG1, TRO, PKNOX2, LMX1A, ERBB4, RBFOX1, MYF6, NHLH2, ACTN2, TMEM200C, MYL1, FILIP1, ZNF423, DBX2, EBF3, KCNN3, CNTFR, EBF2, MYOD1, NOS2, SHISA6, VGLL2, AQP4, VANGL2,
RGMA, EPHA4, MAF, FAT3, PLEKHG1, FAM181A, HEY2, COL25A1, SETBP1, SIM1, LBX1, NCAM1, IRX6, LARGE1, EYA1, ASXL3, DCLK1, MYH2, ST8SIA2, PCDH19, PREX2, POU3F1, FOXO1, GBX1, SALL3,
ZNF536, CACHD1, SFRP2, GPM6B, RUNX1T1, PAX7, BOC, SLC35F1, ATP1A2, ANKRD6, NTRK2, OTX2, PTPRZ1, SDK2, PDPN, IRS4, AASS, RYR1, CACNA1S, MYH7, MEGF10, ADCYAP1R1, RXRG, APCDD1, ZIC1,
ST6GALNAC3, TMEM178B, GNAL, PBX1, TUB, CECR2, CCDC140, CCDC160, ZIC3, SOX21, PCDH17, ID4, AMOT, PPP1R1A, CNPY1, ZNF853, SDK1, DMRT3, GAS1, ADAM23, SYT6, ADCY2, NUDT10, AUTS2, KLHL40,
PAX3, MYO3A, SOX2
